response to steroid hormone (GO:0048545)
Rattus norvegicus, miEAA, GO Annotations indirect mature

microRNAs (12):
rno-let-7d-5p, rno-miR-1-3p, rno-miR-15b-5p, rno-miR-16-5p, rno-miR-206-3p, rno-miR-26b-5p, rno-miR-29b-3p, rno-miR-320-3p, rno-miR-322-5p, rno-miR-34a-5p, rno-miR-350, rno-miR-378a-5p
